Organism: Gallus gallus
Source: Gene Ontology annotations
Aspect: biological process
Evidence codes: IDA direct assay; IEA electronic annotation

Genes annotated directly (3):
- ANXA2 (annexin A2): involved in, IDA PMID:14697359
- NOTCH1 (notch 1): involved in, IEA
- NRG1 (neuregulin 1): involved in, IEA

Further genes annotated to more specific terms (1):
- ATVR1 (serine/threonine-protein kinase receptor)

GO term: endocardial cell differentiation
The process in which a relatively unspecialized cell acquires the specialized structural and/or functional features of an endocardial cell. An endocardial cell is a specialized endothelial cell that makes up the endocardium portion of the heart. The endocardium is the innermost layer of tissue of the heart, and lines the heart chambers.
Identifier: GO:0060956
Parent terms: is a cardiac endothelial cell differentiation; part of endocardium development
Child terms with annotated genes: endocardial cell fate commitment (1)
